# PMC10209342-mmc9.xlsx-SILAC diGly Down-SILAC Sh1 Proteins Decreased In Ubiquitination Used For Venn Diagrams

Organism: Homo sapiens
Source: Enrichr library Rummagene signatures
Set type: gene sets mined from supplementary tables of open-access papers
Resource: https://rummagene.com/

Labelled down (659):
EIF2B1, EFNB1, MINDY2, PLD3, TANK, VCP, UBAC1, SNX2, SLC25A3, SLC3A2, ZC2HC1A, USP33, LTBP3, ITGB5, BAG6, LDLRAD4, TMPO, AHNAK, PCM1, RPL8, NOMO2, MED14, PKD2, ALG3, SLC12A7,
ACO1, SLC39A7, RBMS2, HSPD1, PPP1R12A, STEAP1, ZDHHC5, CTNND1, ZFTRAF1, RBMX, CAND1, PTPRF, MGME1, PCDHGB7, AP2A2, SH3GL1, SPRR1A, HSPE1, TJP1, PLIN2, OSMR, RRBP1, TLN1, NEDD4, TNKS,
PSMD1, TM9SF3, NOTCH1, ANO10, NFX1, XIAP, NAA50, DCBLD2, TLN2, EPN2, VASN, TBC1D5, SLC30A6, WWP1, LDLR, ECPAS, UBE2O, SLC39A3, ZNF207, EPHA7, CHPF2, BMPR2, MTCL2, ATP13A3, PHIP,
HMOX1, ACIN1, CHMP4BP1, POLE3, PHF20L1, ABCC3, SLC16A1, UBE2J1, H1-5, OSTC, DTL, NOPCHAP1, PJA2, PTBP1, GJA1, RPS3, RTN4, RPA1, DVL2, EGFR, KIF2C, CBL, SLC7A1, RYBP, GNL3L,
UBE2D3, PLBD2, LMO7, CAVIN3, GLUD2, ARHGDIB, TCEAL9, SMC5, SNAP47, HECTD1, LARP1, SQSTM1, NRP1, MXRA8, USP34, ASB8, PLAA, RPS20, YTHDF2, BABAM2, NAP1L1, MGRN1, HACD2, ALDH16A1, TSPO,
KIAA1328, BAIAP2, STT3B, FBN1, CDC50A, SELENON, CLDN1, FCHO2, NR1D1, CERS5, SDC2, ERGIC3, LIFR, WWP2, UBC, EEF1A1P5, UBXN4, THBD, ADGRA2, CLTC, CCDC77, RPS27A, KRTCAP2, SLC20A1, CAV1,
SLC25A4, ADGRL1, RPL21, TM9SF4, MMGT1, MAVS, ATP2A2, AKAP8, CHPF, POR, ADGRE5, HGS, POM121C, HAX1, SLC1A3, ARL5B, MYO1E, RPL19, CS, HSD17B10, PSMD6, MDFIC, SERPINH1, VAT1, CSE1L,
VAPB, CLPTM1, PPP3R1, UBE3C, ADGRE2, EPHA2, H3C13, EIF4G1, AIMP2, CHST14, PLPP1, UBAP1, ITPR3, AHNAK2, NCKAP1, PSMD11, NGLY1, BSG, PSMC3, MIOS, CISD1, TSTD2, NOMO3, PDIA3, UTP3,
BZW1, RPS19, ITM2C, STX8, PDE3B, SCN7A, COL6A1, STEAP1B, ZFP36L2, PSMG1, ATP2B1, LIG3, CTNNA1, SLC38A9, EFEMP1, PJA1, LRP6, RFC1, APBB2, SEC61A1, CHMP4B, CPNE3, GHDC, POM121, THBS1,
TMEM209, RPL11, NSFL1C, MIGA2, HNRNPU, TOLLIP, TMBIM6, TBC1D15, KIDINS220, ABCC4, SPTAN1, ARL6IP5, ATP11A, MCU, SLC25A24, ZZEF1, DNAJB11, CHCHD5, AP3S2, CRIM1, AMOTL1, SLC12A6, SCAMP3, CTPS1, ERLEC1,
CYLD, LAMB2, OTULIN, SLC12A2, USP48, SREBF1, COLEC12, RPS2, EPS15L1, UGDH, STAM2, CCZ1, MYBBP1A, MYO6, SMAD3, NDC1, AP2M1, SLC35A2, RPS12, MPDZ, UBR5, SCARB1, POLDIP3, ABCD3, TAGLN2,
ANTXR2, OTUD5, CD44, TMEM64, MARCKS, PARP1, CD82, COL6A2, FYTTD1, LMAN1, BET1, LGALS8, FAR1, PFDN2, GNL2, CANX, PGRMC1, RRM2, ANXA5, POLR2A, CENPB, RAB32, RABGEF1, GPRC5C, HNRNPUL1,
NPEPPS, NUDT9, EIF3C, RAB1A, RAB1C, RND3, SCAMP1, NNT, SOAT1, ANKRD13A, YIPF1, PI4KA, PALM, CAVIN1, FUNDC2, SLX4, STOM, SEMA4B, USP24, STT3A, PXN, SLC38A4, OXR1, ARPC1B, PPIB,
TRPC4AP, RAB1B, DNMT1, NOMO1, RPL14, FZD2, EPB41L2, CKAP4, PDCD6IP, LEMD3, URB2, UBAP2L, SYNPO, HSD17B11, CUL7, APLP2, EIF3E, RABAC1, H1-1, KIF2A, CNN2, MRC2, PKP4, EHD1, RAD23B,
SLC1A5, SARAF, RAB22A, TOR1AIP1, ANTKMT, NIBAN1, UBR4, USP19, SF3B1, MACO1, RDH11, ABHD12, COG1, CD248, PCDHB5, EIF3CL, HLTF, LTN1, SGCE, IDH3B, KLHL9, PDLIM7, LAPTM4A, ZYX, AP2B1,
TOM1L2, FLNA, ADRM1, VPS45, PLS3, FKBP11, TMEM63A, USP47, HSPA2, EEF1A1, ANKRD40, GPNMB, COX14, PLPP3, UBXN7, FUNDC1, SNX17, CASK, KPNA2, PAM, GORASP2, UBE2G2, VAMP5, RER1, RAD18,
MCM5, UBE3B, SLC8A1, RPS21, ANTXR1, RPS3A, COPA, SLCO2A1, LMO4, COL6A3, TOM1, AEBP1, ATL3, STEAP2, RRP1, DENND4C, ACAA2, PSMC1, IDH3G, MYOF, RHBDD3, HSD17B12, RNF31, EPS15, CCZ1B,
S1PR3, ZC3H14, SLIRP, CFAP36, GATAD2A, CYB5A, SLC24A3, ANXA1, RNF146, ARCN1, RARS1, TMX2, SMARCC2, CETN3, ADGRG1, SLC5A3, CLCC1, DHX9, VPS36, CTSA, GLUD1, ZNF146, SNX3, CD2AP, RAB5C,
DNAJA2, FN1, SSBP1, NEDD4L, CHP1, UBE2M, TXN, SEC63, RBPMS, SMIM14, EIF4B, CBLB, TMX1, FLNC, G3BP1, LMBRD2, SRPRA, CHM, HSPA5, BIRC2, SPRED1, UXT, GPRC5A, ERGIC2, IL6ST,
ASS1, PDGFRB, TEX10, H1-2, ZDHHC20, SNRPF, JAM2, USP15, COL1A1, DDX19A, SEC31A, TMED5, SPRY2, FBXO6, ACTN4, EHD2, PSMD4, DAB2, POM121B, CISD2, NIPAL1, SNRNP200, ATP13A1, CFDP1, MYH9,
PTTG1IP, CREBBP, PIEZO1, GNAS, CACNA1G, GRB10, BIRC3, NUB1, CALD1, EMC2, RPS17, DCAF1, SLC6A17, BIRC8, UQCRC2, RPN1, UBL4A, PDRG1, H3C15, TMCO1, TMEM87A, ARHGAP1, RBCK1, IFI30, CYP1B1,
PSMD13, WBP2, ACKR3, DPH1, DYNC1H1, INTS1, YARS1, MTDH, SAYSD1, PIGS, INF2, RHEB, NDUFB6, SPTBN1, ATP6AP1, PFDN5, SMIM29, SRP54, PCDH18, GPR39, ADCYAP1, RPS10, SLC29A1, SSR4, RPL5,
VPS37A, NOC2L, SPTLC1, ASCC3, CFL1, VCPIP1, SIN3B, TMEM119, PCDH17, CNOT12, TOP2B, ARHGEF7, ID1, SERBP1, ASCC2, NRP2, MINDY3, MYO10, REEP5, SLC6A6, CCT8, RAB5A, EPN3, HIP1, ANO6,
MED29, ABCD1, PIGQ, MGST3, WLS, JUP, ITM2B, MIB1, COPZ1, RPL36, ZMPSTE24, ATP6V0A1, ZFAND6, TIMM8B, SLC2A1, COPE, CD99L2, PSMA1, TRIM25, MAGED1, PRKAA1, ADAM10, PDE8A, PRKAR1A, MAP4,
SPART, ATP5PO, CADM1, ATXN2L, PHKA2, CCT6A, SGCB, NDN, PDCD6, RNF19A, DIABLO, EMC7, SPRY4, AMFR, SART1, RAD23A, CIB1, RPS8, LRRC32, PCNX3, IDE, VDAC1, ADAM9, CTNNB1, RPL29,
H3C14, VEGFD, PHLDB2, FAF2, PGM1, STIM1, ANKLE2, PLEC, ITCH, S100A4, FKBP8, EIF3A, FAT1, NAT9, ACSL4, PRRC2C, RNF13, BAG2, CAST, LSM12, REEP3, NAA15, ARL6IP1, PIGU, RPL30,
PSMD12, AP3D1, RPL4, TAX1BP1, HSPG2, TTC27, RAB3B, CLCN7, PICALM

Study: PMC10209342
